# endoplasmic reticulum membrane fusion (GO:0016320)

Organism: Drosophila melanogaster
Source: FlyEnrichr library GO Biological Process GeneRIF
Set type: genes linked to the term through PubMed papers that mention both

Genes (9):
- Arl1 (ADP ribosylation factor-like 1)
- atl (atlastin)
- cni (cornichon)
- garz (gartenzwerg)
- grk (gurken)
- Marf (Mitochondrial assembly regulatory factor)
- Opa1 (Optic atrophy 1)
- Rtnl1 (Reticulon-like1)
- SelG (Selenoprotein G)
